pyrimidine nucleotide-sugar transmembrane transporter activity
Candida dubliniensis CD36, Gene Ontology annotations

Enables the transfer of a pyrimidine nucleotide-sugar from one side of a membrane to the other. Pyrimidine nucleotide-sugars are pyrimidine nucleotides in glycosidic linkage with a monosaccharide or monosaccharide derivative.

Identifier: GO:0015165
Parent terms: is a nucleotide-sugar transmembrane transporter activity
Child terms with annotated genes: UDP-galactose transmembrane transporter activity (1)
Aspect: molecular function
Evidence codes: IEA electronic annotation

Genes annotated directly (1):
- CD36_45930 (uncharacterized protein): enables, IEA

Further genes annotated to more specific terms (1):
- HUT1 (Hut1p)
